Organism: Danio rerio
Source: FishEnrichr library GO Biological Process GeneRIF
Set type: genes linked to the term through PubMed papers that mention both

Genes (20):
- id1 (inhibitor of DNA binding 1, HLH protein)
- sox10 (SRY-box transcription factor 10)
- mtf1 (metal-regulatory transcription factor 1)
- ctdsp2 (CTD small phosphatase 2)
- igf1rb (insulin like growth factor 1b receptor)
- phox2bb (paired like homeobox 2Bb)
- dre-mir-26b (microRNA 26b)
- smad3a (SMAD family member 3a)
- gnrh3 (gonadotropin-releasing hormone 3)
- rgs2 (regulator of G protein signaling 2)
- kmt2a (lysine methyltransferase 2A)
- kremen1 (kringle containing transmembrane protein 1)
- vsx2 (visual system homeobox 2)
- dmrta2 (DMRT like family A2)
- her8a (hairy-related 8a)
- ppardb (peroxisome proliferator-activated receptor delta b)
- hes1 (hes family bHLH transcription factor 1)
- smad2 (SMAD family member 2)
- neurog1 (neurogenin 1)
- hes3 (hes family bHLH transcription factor 3)

Gene list: negative regulation of neurogenesis (GO:0050768)
